GO term: pyridine nucleotide salvage
Species: Escherichia coli K-12
Database: Gene Ontology annotations
Description: Any process that generates a pyridine nucleotide, a nucleotide characterized by a pyridine derivative as a nitrogen base, from derivatives of them without de novo synthesis.
Identifier: GO:0019365
Synonyms: pyridine nucleotide cycling
Parent terms: is a pyridine nucleotide biosynthetic process; is a nucleotide salvage
Child terms with annotated genes: NAD+ biosynthetic process via the salvage pathway (4)
Aspect: biological process
Evidence codes: IMP mutant phenotype

Genes annotated directly (1):
- pncA (nicotinamidase): acts upstream of or within, IMP PMID:4146189

Further genes annotated to more specific terms (4):
nadD nadE pncB xapA
